# regulation of telomere maintenance via telomerase

Organism: Mus musculus
Source: Gene Ontology annotations
Aspect: biological process
Evidence codes: IBA biological aspect of ancestor; IEA electronic annotation; ISO sequence orthology

Any process that modulates the frequency, rate or extent of the addition of telomeric repeats by telomerase.

Genes annotated directly (5):
- Atm (ataxia telangiectasia mutated): involved in, IEA; ISO
- Pot1a (protection of telomeres 1A): involved in, IBA; ISO
- Pot1b (protection of telomeres 1B): involved in, IBA; ISO
- Terf2 (telomeric repeat binding factor 2): involved in, IBA; IEA; ISO
- Tnks (tankyrase, TRF1-interacting ankyrin-related ADP-ribose polymerase): involved in, IEA; ISO

Further genes annotated to more specific terms (37):
Hnrnpd Stn1 Terc Tcp1 Pinx1 Terf1 Ctc1 Cct7 Naf1 Pml Acd Ctnnb1 Nat10 Ptges3 Cct5 Gnl3l Exosc10 Hnrnpu Cct2 Gch1 Tinf2 Cct4 Fbxo4 Hnrnpa1 Cct3
Cct8 Wrap53 Trp53 Ten1 Cct6a Dkc1 Dcp2 Tent4b Pif1 Parn Atr Wnt3a

Identifier: GO:0032210
Parent terms: is a regulation of telomere maintenance via telomere lengthening; is a regulation of DNA biosynthetic process
Regulates: regulates telomere maintenance via telomerase
Child terms with annotated genes: negative regulation of telomere maintenance via telomerase (20); positive regulation of telomere maintenance via telomerase (25)
